# PMC10243915-uxad037 Suppl Supplementary Table S1B-Table s3b.pdf-155-SOX9 SOX9

Organism: Homo sapiens
Source: Enrichr library Rummagene transcription factors
Set type: gene sets mined from supplementary tables of open-access papers
Resource: https://rummagene.com/

Genes (39):
TMEM72, DLAT, MYOD1, NSUN3, TNFRSF10B, TCIM, PARP4, TNFRSF10A, DUSP6, SPICE1, TLE4, SEPHS1, CAMKK2, TNFRSF10C, SYN1, LANCL1, ZNF622, TNFRSF10D, ODF2L, ZNF711, KIF26B, TFAM, NSUN7, AMD1, TPBGL,
NCF1C, TINF2, OXNAD1, TP53RK, PPDPF, NCF1B, NCF1, LBR, KLK1, MPC1, SLC12A9, ZNF112, CTSD, RBM19

Study: PMC10243915
